# HES4 (hes family bHLH transcription factor 4)

Organism: Homo sapiens
Source: ChEA3 tissue library, fibroblast
Content: genes co-expressed with the factor in samples of this tissue

Co-expressed genes (300):
ISG15, IFIT1, IFIT3, ISG20, HERC5, SOCS1, HLA-P, IFIT1B, IRF7, BATF2, OASL, IFIH1, IFNB1, ACTG1P12, CCL3L3, CDV3P1, RIGI, CCL8, CCL3L1, IFNL1, IFIT2, GAPDHP48, PMAIP1, TAP1, COTL1P2,
AC105399.2, CMPK2, ACTG1P4, RP11-344N17.11, RPL18AP14, RP11-342F17.2, WARS1, CYCSP22, MX2, ACTBP2, HMX1, RP11-589C21.2, RP4-738P11.3, SHISA8, EIF1P6, RP11-697E2.7, SPDYC, IFI6, CCL3, NEURL3, CLEC4F, RP11-420H19.1, AC139143.2, RASGEF1C, S100A11P2,
AP000361.2, USP18, RP11-361A23.2, RPS2P39, CCL4L2, RPL31P28, IFITM4P, TMUB1, OAS1, PRELID3BP5, CHCHD2P3, ACTG1P24, PDCD1, ATF3, THEMIS2, CTD-2213F21.1, HLA-T, HOXB9, CDC42P2, HEY1, HELZ2, UNC93B1, IDO1, ZNF703, IFI35,
RPS2, POU4F1, H2AC3P, RAB1C, TNFSF10, DUSP15, PDX1, ETV7, RSAD2, NPM1P30, RHOXF1P3, CTD-2022H16.3, GBP4, CTXN1, RPL35AP26, ISCA1P6, PPIAP30, GBP1, RP11-481K9.4, EMD, FOXC1, CYP4F32P, HLA-C, MAP1LC3A, CDX2,
HLA-W, RP4-781L3.1, ZNF768, FAM8A5P, TRABD, NKX2-5, RP11-883G10.1, BARHL2, RPL17P49, PIM3, RPL29P22, HLA-F, LY6E, LBX1, TSC22D3, UNC93B2, RP11-496H15.2, AC091654.7, RHOXF1, BST2, CTD-2509G16.1, HERC6, HAPLN2, PRDM13, HSPB1,
EN2, CDC42EP5, HOXD13, RBMS2P1, CEBPB, SPINK2, AC092578.1, HNRNPA1P62, GMPR, TP53I13, GBP7, RBM22P6, RPL27AP5, RP11-510I6.2, SCAND1, SECTM1, CTD-2128F4.1, MX1, LAP3, CFL1P2, RP11-6B6.3, MRPS21P1, XBP1, SMIM45, E2F6P4,
RPL7P1, GBX1, NKX2-4, YWHAZP5, PLSCR1, ARID5A, RPS7P7, RPL39, IL4I1, RPS15, EPSTI1, MRM3P2, TMC5, GAPDHP1, RP11-10G12.1, CBY2, MFSD12, PARP10, RPL18, DOHH, MZT2B, TYMP, RP4-595K12.1, PLAAT2, CH17-8C20.5,
RP11-709P2.1, SLC15A3, EIF5AP4, CEBPA, IFI44, RPL17P41, CKB, KRT17P3, FLT4, H1-10, RPS3AP22, TNRC18P2, PPP4C, CYBA, RP6-24A23.6, MRPS21P2, APOL2, NAPA, GLULP3, RHEBL1, ARF5, RPS26P28, RPL31P59, RP11-874G11.1, RP11-91A18.1,
NUTF2P3, EIF1P3, ARF1, CXCL11, PRR14, HLA-E, CDC34, RPL21P71, EGFL7, MIF, MAGEB18, ASS1P5, HMGA1P3, SELENOM, HLA-H, EBF4, AC073072.7, OGFR, NUP62CL, KRT18P32, CD207, RPS3AP6, RP11-151H2.3, OAS2, RAD23BP1,
RNF19B, JUNB, AKIRIN1P2, HLA-J, UBA52P3, DLL1, SNRPEP6, RPS10P2, PTOV1, RP11-313M3.1, RADX, HLA-G, CSRNP1, C1orf122, RPS24P16, GAPDHP14, RPL36P2, ARL6IP4, RP11-214N16.2, PRCC, RABAC1, HMG20B, ATP5F1D, ACTG1P15, AC037459.4,
PTCHD3P2, UBALD1, RP11-756G12.1, CXCL10, AC009299.5, FAU, RNF149, POTEF, GDI1, TSPO, ACTG1P10, RPS19BP1, RP11-196G11.1, DDX3P3, CH17-12M21.1, MZT2A, RPL7AP66, SRSF9, PRSS30P, C11orf96, SGSM3, RP11-277B15.1, TMEM121, RP11-262D11.2, COPE,
ISYNA1, RELB, MTRNR2L7, SMARCB1, OAS3, RP5-1132H15.2, MRPL12, PRKD2, RP11-549B18.3, HNRNPA1P26, YDJC, MRPL41, GLA, CDKN2A, AMOT, GEM, RP3-467N11.2, RPL29, IRF1, AC093107.7, SHFL, SHC2, TRIM21, RPL7AP34, RPS4X
